Organism: Homo sapiens
Source: Enrichr library Rare Diseases GeneRIF Gene Lists
Set type: genes associated with a disease
Resource: https://www.ncbi.nlm.nih.gov/gene/about-generif

Genes (75):
ABCA1 ABCB11 ABCB4 ABCC2 ABCC3 ABCG1 ABCG2 ADAMTS12 AGER AHSG APOE ATP8B1 AVP CCBE1 CRH CRHR2 CYP17A1 CYP1A1 CYP1B1 CYP3A4 DLL1 DLL4 EDN1 ELOVL4 ENPP2
EPAS1 ERP29 ESR1 ESR2 GABRA2 GLO1 GPBAR1 HDAC3 HIF1A HLA-DPA1 HLA-DQA1 HLA-DQB1 HLA-DRB1 HLA-E HLA-G HSD11B2 IL12B IL17A IL18 LIPF LPL MAPK1 MIR148A MMP2 MMP9
MPO NFKB1 NOTCH2 NOTCH3 NOTCH4 NR1H4 NR1I2 NR1I3 OLR1 PAPPA PNPLA3 PRDX3 PRDX6 RASSF1 SHBG SLC25A13 SLCO1A2 SLCO1B1 SLCO1B3 SOCS3 TNF TP53 UCN VCAM1 VEGFA

Set: Cholestasis intrahepatic of pregnancy
